Organism: Homo sapiens
Source: Gene Ontology annotations
Aspect: biological process
Evidence codes: IBA biological aspect of ancestor; IDA direct assay; IEA electronic annotation; IMP mutant phenotype; ISS sequence or structural similarity

Genes annotated directly (13):
- AHCYL1 (adenosylhomocysteinase like 1): involved in, IMP PMID:16769890
- ANK3 (ankyrin 3): involved in, ISS; ISS (occurs in cardiac muscle cell) PMID:18180363
- CNKSR3 (CNKSR family member 3): involved in, ISS; IEA
- GPD1L (glycerol-3-phosphate dehydrogenase 1 like): involved in, IMP PMID:17967977; IMP PMID:19666841; IMP PMID:19745168
- NKX2-5 (NK2 homeobox 5): involved in, IEA; ISS PMID:8900537
- PKP2 (plakophilin 2): involved in, ISS
- PRSS8 (serine protease 8): involved in, IBA
- SCN1B (sodium voltage-gated channel beta subunit 1): involved in, IDA PMID:19808477
- SCN2B (sodium voltage-gated channel beta subunit 2): involved in, IDA PMID:19808477
- SCN3B (sodium voltage-gated channel beta subunit 3): involved in, IDA PMID:20042427; IMP PMID:21051419
- SCN4B (sodium voltage-gated channel beta subunit 4): involved in, IDA PMID:17592081
- SCN5A (sodium voltage-gated channel alpha subunit 5): involved in, IDA PMID:14500339; IDA PMID:18065446; IDA PMID:19808477; IDA PMID:22529811
- WNK3 (WNK lysine deficient protein kinase 3): involved in, IDA PMID:16275913

Further genes annotated to more specific terms (18):
- ACTN4 (actinin alpha 4)
- ATP1B1 (ATPase Na+/K+ transporting subunit beta 1)
- ATP1B2 (ATPase Na+/K+ transporting subunit beta 2)
- ATP1B3 (ATPase Na+/K+ transporting subunit beta 3)
- CHP1 (calcineurin like EF-hand protein 1)
- FGF13 (fibroblast growth factor 13)
- FXYD1 (FXYD domain containing ion transport regulator 1)
- FXYD2 (FXYD domain containing ion transport regulator 2)
- FXYD3 (FXYD domain containing ion transport regulator 3)
- FXYD4 (FXYD domain containing ion transport regulator 4)
- FXYD5 (FXYD domain containing ion transport regulator 5)
- FXYD6 (FXYD domain containing ion transport regulator 6)
- FXYD6P3 (FXYD domain containing ion transport regulator 6 pseudogene 3)
- FXYD7 (FXYD domain containing ion transport regulator 7)
- NOS1 (nitric oxide synthase 1)
- STK39 (serine/threonine kinase 39)
- TESC (tescalcin)
- WNK2 (WNK lysine deficient protein kinase 2)

GO term: positive regulation of sodium ion transport
Any process that increases the frequency, rate or extent of the directed movement of sodium ions (Na+) into, out of or within a cell, or between cells, by means of some agent such as a transporter or pore.
Identifier: GO:0010765
Parent terms: is a regulation of sodium ion transport; is a positive regulation of monoatomic ion transport
Regulates: positively regulates sodium ion transport
Child terms with annotated genes: positive regulation of sodium ion transmembrane transport (20)
